MAP7D3 (Homo sapiens): relations recorded in curated interaction databases

MAP7D3 interacts with ARHGEF2 (BioGRID) [PMID 29089450]; ARL10 (BioGRID) [PMID 35844135]; BRD4 (BioGRID) [PMID 31239290]; CALCOCO2 (BioGRID) [PMID 33545068]; CALM1 (BioGRID) [PMID 33961781, 35271311]; CALM2 (BioGRID) [PMID 33961781, 35271311]; CALM3 (BioGRID) [PMID 33961781, 35271311]; CAMSAP2 (BioGRID) [PMID 34079125]; CAV3 (IntAct/BioGRID) [PMID 28514442, 33961781]; CBX5 (IntAct/BioGRID) [PMID 20562864]; CBY1 (IntAct/BioGRID) [PMID 27173435]; CCDC85A (BioGRID) [PMID 33961781]; CCNF (BioGRID) [PMID 33729478]; CCP110 (IntAct/BioGRID) [PMID 26638075]; CDC16 (IntAct/BioGRID) [PMID 28514442]; CDH23 (BioGRID) [PMID 33961781]; CEP104 (IntAct/BioGRID) [PMID 26638075]; CEP120 (IntAct/BioGRID) [PMID 26638075]; CEP128 (IntAct/BioGRID) [PMID 26638075]; CEP135 (IntAct/BioGRID) [PMID 26638075]; CEP162 (IntAct/BioGRID) [PMID 26638075]; CEP170 (IntAct/BioGRID) [PMID 26638075]; CEP250 (BioGRID) [PMID 23443559]; CEP44 (IntAct/BioGRID) [PMID 26638075]; CEP89 (IntAct/BioGRID) [PMID 26638075].
MAP7D3 interacts with CHCHD4 (IntAct) [PMID 26387864]; CLIP1 (BioGRID) [PMID 34079125]; CNTRL (IntAct/BioGRID) [PMID 26638075]; DCTN1 (IntAct/BioGRID) [PMID 26638075, 34079125]; DIABLO (BioGRID) [PMID 35941108]; DLD (BioGRID) [PMID 35831314]; DYNLT1 (BioGRID) [PMID 26638075]; EFNB2 (BioGRID) [PMID 26186194]; EGLN3 (BioGRID) [PMID 26972000]; FTSJ1 (IntAct) [PMID 17353931]; GBF1 (BioGRID) [PMID 31519766]; GSK3A (BioGRID) [PMID 36779422]; GSK3B (IntAct/BioGRID) [PMID 29568061, 36779422]; GSTCD (BioGRID) [PMID 35831314]; H4C1 (BioGRID) [PMID 30804502]; H4C11 (BioGRID) [PMID 30804502]; H4C12 (BioGRID) [PMID 30804502]; H4C13 (BioGRID) [PMID 30804502]; H4C14 (BioGRID) [PMID 30804502]; H4C15 (BioGRID) [PMID 30804502]; H4C16 (BioGRID) [PMID 30804502]; H4C2 (BioGRID) [PMID 30804502]; H4C3 (BioGRID) [PMID 30804502]; H4C4 (BioGRID) [PMID 30804502]; H4C5 (BioGRID) [PMID 30804502].
MAP7D3 interacts with H4C6 (BioGRID) [PMID 30804502]; H4C8 (BioGRID) [PMID 30804502]; H4C9 (BioGRID) [PMID 30804502]; HDAC6 (BioGRID) [PMID 24614595]; HNRNPM (IntAct/BioGRID) [PMID 30021884]; HOOK3 (BioGRID) [PMID 28718761]; HSF1 (BioGRID) [PMID 36339263]; KBTBD4 (BioGRID) [PMID 35379950]; KIAA0753 (IntAct/BioGRID) [PMID 24613305, 26638075]; KIF14 (BioGRID) [PMID 31586073]; KIF2A (BioGRID) [PMID 34079125]; LARS1 (BioGRID) [PMID 35831314]; LCA5 (IntAct/BioGRID) [PMID 26638075]; MAP7 (BioGRID) [PMID 33961781]; MAPRE1 (BioGRID) [PMID 34079125]; MAPRE3 (BioGRID) [PMID 34079125]; MED4 (IntAct/BioGRID) [PMID 25281560]; MIB1 (BioGRID) [PMID 31462741]; MOV10 (BioGRID) [PMID 29395067]; NAA40 (BioGRID) [PMID 33916271]; NIN (IntAct/BioGRID) [PMID 26638075, 28718761]; NINL (IntAct/BioGRID) [PMID 26485645, 26638075, 28718761]; NR3C1 (BioGRID) [PMID 31182584]; ODF2 (IntAct/BioGRID) [PMID 26638075]; PCDH20 (IntAct/BioGRID) [PMID 28514442, 33961781].
MAP7D3 interacts with PCM1 (IntAct/BioGRID) [PMID 26638075, 34079125]; PHLPP1 (BioGRID) [PMID 33397691]; PNMA2 (BioGRID) [PMID 33961781]; POC1A (IntAct/BioGRID) [PMID 26638075]; PPP1CC (BioGRID) [PMID 30344098]; PXN (BioGRID) [PMID 35831314]; RBPJ (IntAct/BioGRID) [PMID 25609649]; RET (BioGRID) [PMID 26638075, 34079125]; RIPK4 (IntAct/BioGRID) [PMID 26972000]; RMDN3 (BioGRID) [PMID 32877691]; RNF43 (BioGRID) [PMID 34702444]; RPS10 (IntAct/BioGRID) [PMID 30021884]; RRM2 (BioGRID) [PMID 35831314]; S100B (BioGRID) [PMID 33961781]; SEC31A (BioGRID) [PMID 35831314]; SFN (IntAct/BioGRID) [PMID 36931259]; SH3KBP1 (BioGRID) [PMID 19531213]; SPICE1 (IntAct/BioGRID) [PMID 26638075]; SPINT2 (IntAct/BioGRID) [PMID 26186194, 28514442]; SQSTM1 (BioGRID) [PMID 33545068]; SSX2IP (IntAct/BioGRID) [PMID 26638075]; STAT1 (BioGRID) [PMID 35831314]; STAU1 (BioGRID) [PMID 36232890]; SWSAP1 (IntAct) [PMID 31665741]; TBX5 (BioGRID) [PMID 35182466].
MAP7D3 interacts with TCTE1 (IntAct) [PMID 26638075]; TIPARP (BioGRID) [PMID 35439318]; TMEFF1 (BioGRID) [PMID 33961781]; TNNC2 (BioGRID) [PMID 33961781]; TRAK2 (IntAct/BioGRID) [PMID 26186194, 28514442]; TRIM36 (BioGRID) [PMID 34079125]; TRIM37 (BioGRID) [PMID 32908313]; TUBA1A (IntAct/BioGRID) [PMID 24614595, 27291054, 34079125]; TUBA4A (BioGRID) [PMID 34079125]; TUBB3 (IntAct/BioGRID) [PMID 24614595, 27291054]; UBE2O (BioGRID) [PMID 36273042]; VCP (BioGRID) [PMID 23383273]; VIM (BioGRID) [PMID 34079125]; VIRMA (BioGRID) [PMID 29507755]; YWHAB (IntAct/BioGRID) [PMID 36931259]; YWHAE (IntAct/BioGRID) [PMID 36931259]; YWHAG (IntAct/BioGRID) [PMID 33961781, 36931259]; YWHAH (IntAct/BioGRID) [PMID 33961781, 36931259]; YWHAQ (IntAct/BioGRID) [PMID 36931259]; YWHAZ (IntAct/BioGRID) [PMID 36931259]; ZC3H7A (BioGRID) [PMID 30995489].